Relations of Homo sapiens CDKN2C in MSigDB transcription factor motif sets, through Pathway Commons

CDKN2C has its expression controlled by ALX1; AR; ARNT; ATP12A; CDC5L; CREB1; CRX; EGR1; EGR2; EGR3; EGR4; ETV4; FOXM1; FOXO4; GCM1; HLF; HNF1A; HOXA9; IL10; IRF8; JUN; MAX; MECOM; MEIS1; MYC.
CDKN2C has its expression controlled by MYOG; NF1; NR3C1; POU2F1; REPIN1; SP1 [PMID 12077144]; SRY; STAT1; STAT2; TCF3; TEAD1; TGIF1; TRAF4; UBP1; VSX1; YY1; ZBTB14; ZEB1; ZNF384.